Organism: Candidozyma auris
Source: Gene Ontology annotations
Aspect: cellular component
Evidence codes: IEA electronic annotation

Genes annotated directly (1):
- B9J08_003101: part of, IEA

Further genes annotated to more specific terms (13):
B9J08_000570 B9J08_000770 B9J08_000968 B9J08_001026 B9J08_001671 B9J08_002222 B9J08_002410 B9J08_002609 B9J08_002923 B9J08_004077 B9J08_005327 B9J08_005449 B9J08_005486

GO term: small nuclear ribonucleoprotein complex
A ribonucleoprotein complex that contains at least one RNA of the small nuclear RNA (snRNA) class and as well as its associated proteins. These are typically named after the snRNA(s) they contain, e.g. U1 snRNP, U4/U6 snRNP, or 7SK snRNP. Many, of these complexes become part of the spliceosome involved in splicing of nuclear mRNAs. Others are involved in regulation of transcription elongation or 3'-end processing of replication-dependent histone pre-mRNAs.
Identifier: GO:0030532
Synonyms: small nuclear ribonucleoprotein; snRNP
Parent terms: is a Sm-like protein family complex; is a nuclear protein-containing complex; is a ribonucleoprotein complex
Child terms with annotated genes: spliceosomal snRNP complex (14)
